Disease: poor metabolism of thiopurines 2
Species: Rattus norvegicus
Database: Alliance of Genome Resources disease annotations
Description: A poor metabolism of thiopurines that has material basis in variation in the NUDT15 gene on chromosome 13q14.
Identifier: DOID:0060996
Synonyms: NUDT15-RELATED CONDITION; THPM2
Parent terms: is a autosomal dominant disease; is a poor metabolism of thiopurines
Evidence codes: IEA electronic annotation

Associated genes (1):
- Nudt15 (nudix hydrolase 15): implicated via orthology, IEA based on NUDT15 (Hsa)
